hereditary neutrophilia
Mus musculus, Alliance of Genome Resources disease annotations

A leukocyte disease characterized by autosomal dominant inheritance of lifelong, persistent elevated neutrophil counts primarily consisting of segmented neutrophils that has material basis in heterozygous mutation in the colony stimulating factor 3 receptor (CSF3R) gene on chromosome 1p34.

Identifier: DOID:0090120
Parent terms: is a autosomal dominant disease; is a leukocyte disease
Evidence codes: IEA electronic annotation; TAS traceable author statement

Associated genes (1):
- Csf3r (colony stimulating factor 3 receptor): implicated, TAS (Csf3r<tm1Eur>) PMID:9639496 | implicated via orthology, IEA based on CSF3R (Hsa)
